# regulation of mRNA 3'-end processing

Organism: Danio rerio
Source: Gene Ontology annotations
Aspect: biological process
Evidence codes: ISS sequence or structural similarity

Any process that modulates the frequency, rate or extent of mRNA 3'-end processing, any process involved in forming the mature 3' end of an mRNA molecule.

Genes annotated directly (1):
- cpeb1b (cytoplasmic polyadenylation element binding protein 1b): involved in, ISS

Identifier: GO:0031440
Parent terms: is a regulation of mRNA processing
Regulates: regulates mRNA 3'-end processing
